Organism: Danio rerio
Source: FishEnrichr library Phenotype GeneRIF Predicted zscore
Set type: genes predicted for the term from their co-expression with genes already linked to it

Genes (80):
- ackr3b (atypical chemokine receptor 3b)
- adgra2 (adhesion G protein-coupled receptor A2)
- ajuba (ajuba LIM protein)
- akap12b (A-kinase anchoring protein 12b)
- akt2 (AKT serine/threonine kinase 2)
- alcamb (activated leukocyte cell adhesion molecule b)
- amotl2a (angiomotin like 2a)
- arf1 (ARF GTPase 1)
- bmp2a (bone morphogenetic protein 2a)
- bms1 (BMS1 ribosome biogenesis factor)
- boc (BOC cell adhesion associated, oncogene regulated)
- cdh2 (cadherin 2, type 1, N-cadherin (neuronal))
- cdon (cell adhesion associated, oncogene regulated)
- cemip2 (cell migration inducing hyaluronidase 2)
- cers2b (ceramide synthase 2b)
- col12a1b (collagen, type XII, alpha 1b)
- col18a1a (collagen type XVIII alpha 1 chain a)
- col4a6 (collagen, type IV, alpha 6)
- crabp2b (cellular retinoic acid binding protein 2, b)
- creb3l2 (cAMP responsive element binding protein 3 like 2)
- ctnna1 (catenin alpha 1)
- cxadr (CXADR cell adhesion molecule)
- cyp26a1 (cytochrome P450 family 26 subfamily A member 1)
- dld (deltaD)
- dlx3b (distal-less homeobox 3b)
- dusp6 (dual specificity phosphatase 6)
- dvl2 (dishevelled segment polarity protein 2)
- efnb2b (ephrin B2b)
- ephb4a (eph receptor B4a)
- ephb4b (eph receptor B4b)
- erbb2 (erb-b2 receptor tyrosine kinase 2)
- fbn3 (fibrillin 3)
- fgf3 (fibroblast growth factor 3)
- fgfr1a (fibroblast growth factor receptor 1a)
- foxc1a (forkhead box C1a)
- foxc1b (forkhead box C1b)
- frem1b (Fras1 related extracellular matrix 1b)
- fzd7a (frizzled class receptor 7a)
- fzd7b (frizzled class receptor 7b)
- gfpt1 (glutamine--fructose-6-phosphate transaminase 1)
- gli1 (GLI family zinc finger 1)
- gli2a (GLI family zinc finger 2a)
- gli2b (GLI family zinc finger 2b)
- gpc4 (glypican 4)
- gspt1l (G1 to S phase transition 1, like)
- hmcn2 (hemicentin 2)
- igf2bp1 (insulin like growth factor 2 mRNA binding protein 1)
- ism1 (isthmin 1)
- kremen1 (kringle containing transmembrane protein 1)
- krt8 (keratin 8)
- lama1 (laminin subunit alpha 1)
- lama5 (laminin subunit alpha 5)
- lamb1a (laminin subunit beta 1a)
- lfng (LFNG O-fucosylpeptide 3-beta-N-acetylglucosaminyltransferase)
- lrp5 (low density lipoprotein receptor-related protein 5)
- mmp15b (matrix metallopeptidase 15b)
- net1 (neuroepithelial cell transforming 1)
- nog1 (noggin 1)
- notch3 (notch receptor 3)
- ntn2 (netrin 2)
- pard6gb (par-6 family cell polarity regulator gamma b)
- pes1 (pescadillo ribosomal biogenesis factor 1)
- plod1a (procollagen-lysine, 2-oxoglutarate 5-dioxygenase 1a)
- plxnb2a.1 (plexin b2a, tandem duplicate 1)
- prdm5 (PR domain containing 5)
- ptch2 (patched 2)
- ror2 (receptor tyrosine kinase-like orphan receptor 2)
- sec31a (SEC31 homolog A, COPII coat complex component)
- serpinh1b (serpin peptidase inhibitor, clade H (heat shock protein 47), member 1b)
- smarca4a (SWI/SNF related BAF chromatin remodeling complex subunit ATPase 4a)
- smo (smoothened, frizzled class receptor)
- sox9a (SRY-box transcription factor 9a)
- sulf1 (sulfatase 1)
- tcf3a (transcription factor 3a)
- vangl2 (VANGL planar cell polarity protein 2)
- vclb (vinculin b)
- wnt5b (wingless-type MMTV integration site family, member 5b)
- yap1 (Yes1 associated transcriptional regulator)
- ybx1 (Y box binding protein 1)
- znf503 (zinc finger protein 503)

Set: endochondral bone
